PMC2739389__F2
Homo sapiens, Harmonizome dataset PFOCR Pathway Figure Associations 2024

Malignant Melanoma in the 21st Century: The Emerging Molecular Landscape (Pathway Figure Optical Character Recognition, )

Study: PMC2739389
Link: https://pfocr.wikipathways.org/figures/PMC2739389__F2.html
Set type: pathway
Association: protein-pathway associations extracted from figures in published literature
Measurement: association by literature curation

Genes (16):
BRAF CCND1 CDK4 CDK6 ELK1 FOXO1 HGF IGF1 IGF1R IGF2 MAPK1 MAPK3 MITF MTOR PDK1 PTEN
